Organism: Homo sapiens
Source: Enrichr library lncHUB lncRNA Co-Expression
Set type: genes whose expression correlates most with the named gene across public RNA-seq samples
Resource: https://amp.pharm.mssm.edu/lnchub/

Genes (100):
- MYO3B (myosin IIIB)
- NVL (nuclear VCP like)
- ZNF648 (zinc finger protein 648)
- NEK10 (NIMA related kinase 10)
- SLC30A1 (solute carrier family 30 member 1)
- STH (saitohin)
- ST8SIA6 (ST8 alpha-N-acetyl-neuraminide alpha-2,8-sialyltransferase 6)
- NBPF10 (NBPF member 10)
- CASD1 (CAS1 domain sialic acid O acetyltransferase 1)
- DCAF10 (DDB1 and CUL4 associated factor 10)
- NBPF14 (NBPF member 14)
- SPICE1 (spindle and centriole associated protein 1)
- GREB1L (GREB1 like retinoic acid receptor coactivator)
- DCDC1 (doublecortin domain containing 1)
- RABEP1 (rabaptin, RAB GTPase binding effector protein 1)
- IL6ST (interleukin 6 cytokine family signal transducer)
- MRTFB (myocardin related transcription factor B)
- AR (androgen receptor)
- USP17L7 (ubiquitin specific peptidase 17 like family member 7)
- GARIN6 (golgi associated RAB2 interactor family member 6)
- RALGPS2 (Ral GEF with PH domain and SH3 binding motif 2)
- ZBED6 (zinc finger BED-type containing 6)
- FMO5 (flavin containing dimethylaniline monoxygenase 5)
- ZNF552 (zinc finger protein 552)
- PRLR (prolactin receptor)
- PSD3 (pleckstrin and Sec7 domain containing 3)
- MIPOL1 (mirror-image polydactyly 1)
- LRP1B (LDL receptor related protein 1B)
- NAT1 (N-acetyltransferase 1)
- POTED (POTE ankyrin domain family member D)
- ESR1 (estrogen receptor 1)
- ANKRD26 (ankyrin repeat domain 26)
- CCDC170 (coiled-coil domain containing 170)
- OR13G1 (olfactory receptor family 13 subfamily G member 1)
- ZBTB37 (zinc finger and BTB domain containing 37)
- ZNF619 (zinc finger protein 619)
- ARHGEF38 (Rho guanine nucleotide exchange factor 38)
- SLC4A7 (solute carrier family 4 member 7)
- ZNF587B (zinc finger protein 587B)
- NBPF4 (NBPF member 4)
- LGALS8 (galectin 8)
- CT62 (cancer/testis associated 62)
- CEP350 (centrosomal protein 350)
- NBPF19 (NBPF member 19)
- NPY5R (neuropeptide Y receptor Y5)
- ASH1L (ASH1 like histone lysine methyltransferase)
- DNAAF11 (dynein axonemal assembly factor 11)
- CYP4X1 (cytochrome P450 family 4 subfamily X member 1)
- ANGEL2 (angel homolog 2)
- OTUD7B (OTU deubiquitinase 7B)
- TTC6 (tetratricopeptide repeat domain 6)
- TOR1AIP2 (torsin 1A interacting protein 2)
- APOC4 (apolipoprotein C4)
- TPRG1 (tumor protein p63 regulated 1)
- PCM1 (pericentriolar material 1)
- COG2 (component of oligomeric golgi complex 2)
- RGSL1 (regulator of G protein signaling like 1)
- ADAM20 (ADAM metallopeptidase domain 20)
- DUX4 (double homeobox 4)
- EDEM3 (ER degradation enhancing alpha-mannosidase like protein 3)
- POTEC (POTE ankyrin domain family member C)
- EVL (Enah/Vasp-like)
- ANKRD30A (ankyrin repeat domain 30A)
- ZNF814 (zinc finger protein 814)
- KIAA0040 (KIAA0040)
- KIAA0825 (KIAA0825)
- ATF6 (activating transcription factor 6)
- DENND1B (DENN domain containing 1B)
- ACOX2 (acyl-CoA oxidase 2)
- DDX59 (DEAD-box helicase 59)
- GLUL (glutamate-ammonia ligase)
- SCYL3 (SCY1 like pseudokinase 3)
- NOTCH2NLA (notch 2 N-terminal like A)
- OR4K15 (olfactory receptor family 4 subfamily K member 15)
- RCOR3 (REST corepressor 3)
- ZBTB41 (zinc finger and BTB domain containing 41)
- CCDC158 (coiled-coil domain containing 158)
- NBPF26 (NBPF member 26)
- PATJ (PATJ crumbs cell polarity complex component)
- ZNF281 (zinc finger protein 281)
- TBC1D9 (TBC1 domain family member 9)
- SPOPL (speckle type BTB/POZ protein like)
- CLMN (calmin)
- OR14A2 (olfactory receptor family 14 subfamily A member 2)
- ULK4 (unc-51 like kinase 4)
- NBPF6 (NBPF member 6)
- UHMK1 (U2AF homology motif kinase 1)
- ALMS1 (ALMS1 centrosome and basal body associated protein)
- KCTD3 (potassium channel tetramerization domain containing 3)
- CYP4Z1 (cytochrome P450 family 4 subfamily Z member 1)
- ODR4 (odr-4 GPCR localization factor homolog)
- CCDC125 (coiled-coil domain containing 125)
- DNAH14 (dynein axonemal heavy chain 14)
- ATOSA (atos homolog A)
- CERS2 (ceramide synthase 2)
- ERBB4 (erb-b2 receptor tyrosine kinase 4)
- ZNF91 (zinc finger protein 91)
- TRPS1 (transcriptional repressor GATA binding 1)
- CCDC7 (coiled-coil domain containing 7)
- HHAT (hedgehog acyltransferase)

Gene set: LINC01344
